Therapeutic Target Database, clinical trial target

Drugs by highest clinical status
Phase 2: MVI-816 (modulator)

Function: A non-specific tyrosine phosphatase that dephosphorylates a diverse number of substrates under acidic conditions (pH 4-6) including alkyl, aryl, and acyl orthophosphate monoesters and phosphorylated proteins. Has lipid phosphatase activity and inactivates lysophosphatidic acid in seminal plasma.
EC number: EC 3.1.3.2
Synonyms: Thiamine monophosphatase; TMPase; PAP
Gene: ACPP
Target: Prostatic acid phosphatase (ACPP)
